Cell type: Immune system cells, Pancreas
Species: Homo sapiens
Database: ScType database
Tissue: Pancreas

Expressed markers (29):
CD68, CD3G, CD14, CD27, FOXP3, IGKC, CD3E, CD79A, CD19, CD3D, MRC1, CD8A, MS4A1, CD7, IL7R, CYTIP, SELL, MS4A7, ISG20, IGLC3, CCR7, CD163, CD4, CD38, CTLA4,
IGHD, IL2RA, IGLC2, ITGAM
